Gene list: Neonatal meningitis
Species: Homo sapiens
Database: Enrichr library Rare Diseases AutoRIF ARCHS4 Predictions
Set type: genes associated with a disease
Resource: https://amp.pharm.mssm.edu/geneshot/

Genes (200):
CFHR4, DHX58, TNFRSF1B, OASL, STX11, CYP4A11, C2, ITIH1, CREG1, PLG, NUCB1, ADH6, TICAM1, CFB, CXCL3, OGFR, APOA5, F7, MBL2, BCL3, GAA, RXRA, CYP4F3, RP5-966M1.6, FURIN,
GRINA, MAPKAPK2, IFNGR2, CYP27A1, C1QC, MST1, MAT1A, SIGLEC1, TMEM127, CD163, PIK3AP1, AQP9, SPHK1, GRAMD1A, CFHR5, FGL1, ACSL1, MAN2B1, CYP2D6, ANGPTL3, CCRL2, SLC22A1, SRC, ABCB11, APOC1,
MMP19, ZC3H12A, FTCD, SQOR, CEBPB, TRAF1, EHD1, PROC, SERPINF2, IER3, APOC2, SEC16B, NINJ1, TLR2, F2, IL10RA, NPL, APOC4-APOC2, C6, ARHGEF11, ADORA2A, C1RL, SLAMF7, LILRB3, CYP2C8,
AMBP, SLC15A3, SLC22A7, CCR5, UNC93B1, FLVCR2, LGALS9, TNFAIP2, CHMP4B, ALDH4A1, C8A, LILRB2, IL27, HPD, HCK, MYO9B, SIGLEC9, CD302, MGAT1, HPR, CPB2, TCIRG1, RNF19B, ANG, SLCO1B1,
ASGR2, GYS2, C3P1, TOM1, SLC2A6, ITIH3, FGA, CFHR2, LILRB4, FGG, SBNO2, XXBAC-BPG116M5.17, SPI1, APOH, VTN, GPR84, C8B, PILRA, UROC1, SLC2A2, HSD17B6, PFKFB3, AMPD3, KNG1, LRG1,
PLEKHO2, DPYS, TRIM25, SLC43A2, CTSZ, F11, NFKB1, MTND4P20, PSAP, AFM, F9, SERPINA1, PAH, SPSB1, AKR1C4, ARAP1, CFHR3, ORM2, PLAUR, PIK3R5, C3, SLC25A47, HAO1, AGXT, SERPINC1,
UGT1A4, UGT2B7, EMILIN2, ARG1, C9, SAA4, HELZ2, ALB, C4BPA, CD68, CYP2E1, SIRPA, SOD2, STK40, TYMP, IL13RA1, IL1RN, GLYCTK, OSCAR, PRODH2, ORM1, IRAK2, FCGRT, ITIH4, TNIP1,
HGD, HGFAC, LITAF, NCF2, GRN, ABCG8, SOCS3, TDO2, PLEKHM2, ARHGEF10L, SDS, ADH1A, ICAM1, FGB, NFKB2, LACTB, HP, CYP2C9, RELB, TMBIM1, LAMP1, ACSM5, PRKCD, C4A, HPX
